Agelaia pallipes: curated Gene Ontology annotations
Source: UniProt-GOA
Evidence codes: EXP inferred from experiment

extracellular region (cellular component, GO:0005576)
- P69436 (Agelaia-MPI): located in, EXP PMID:15225564; located in, EXP PMID:15052574
- P69437 (Protonectin): located in, EXP PMID:15052574; located in, EXP PMID:15225564
